Ayme-Gripp syndrome
Xenopus laevis, Alliance of Genome Resources disease annotations

A syndrome characterized by congenital cataracts, sensorineural hearing loss, intellectual disability, seizures, brachycephaly, a distinctive flat facial appearance, and reduced growth that has material basis in heterozygous mutation in MAF on chromosome 16q23.2.

Identifier: DOID:0111688
Synonyms: AYGRP; congenital cataracts with sensorineural deafness, Down syndrome-like facial appearance, short stature, and mental retardation
Parent terms: is a autosomal dominant disease; is a sensorineural hearing loss; is a intellectual disability; is a syndrome; is a cataract; is a Facies; is a Growth Disorders
Evidence codes: IEA electronic annotation

Associated genes (2):
- maf.L (v-maf avian musculoaponeurotic fibrosarcoma oncogene homolog L homeolog): implicated via orthology, IEA based on MAF (Hsa)
- maf.S (v-maf avian musculoaponeurotic fibrosarcoma oncogene homolog S homeolog): implicated via orthology, IEA based on MAF (Hsa)
